Organism: Homo sapiens
Source: Probes & Drugs

Targets (8):
- BAX (BCL2 associated X, apoptosis regulator): inhibitor
- BOTA: covalent
- PLK1 (polo like kinase 1): biochemical pActivity 5.66
- PLK2 (polo like kinase 2): biochemical pActivity 4.83
- EEF2K (eukaryotic elongation factor 2 kinase): biochemical pActivity 5.09
- TP53 (tumor protein p53): inhibitor
- CASP1 (caspase 1): biochemical pActivity 5.97
- BCL2 (BCL2 apoptosis regulator): inhibitor

Compound: THYMOQUINONE
